Cell type: Early perimysial cell, Soft palate
Species: Mus musculus
Database: CellMarker 2.0
Papers: Runx2-Twist1 interaction coordinates cranial neural crest guidance of soft palate myogenesis. eLife 2021 (PMID 33482080)
Tissue: Soft palate
Condition: normal

Marker genes (1):
- Aldh1a2 (aldehyde dehydrogenase family 1, subfamily A2): experiment (PMID 33482080)
